Gene list: Tel-2
Species: Homo sapiens
Database: Harmonizome dataset MotifMap Predicted Transcription Factor Targets
Description: ets variant 7. The protein encoded by this gene belongs to the ETS family of transcription factors, which is a large group of evolutionarily conserved transcriptional regulators that play an important role in a variety of cellular processes throughout development and differentiation, and are involved in oncogenesis as well. This protein is predominantly expressed in hematopoietic tissues. Several alternatively spliced transcript variants encoding different isoforms have been described for this gene (PMID:11108721).[provided by RefSeq, May 2011] (NCBI Entrez Gene Database, 51513)
Set type: transcription factor
Association: target gene-transcription factor associations predicted using known transcription factor binding site motifs
Measurement: association by computational motif search

Genes (38):
- ABTB3 (ankyrin repeat and BTB domain containing 3)
- AFDN (afadin, adherens junction formation factor)
- ALCAM (activated leukocyte cell adhesion molecule)
- ALPK1 (alpha kinase 1)
- ARSG (arylsulfatase G)
- BARX2 (BARX homeobox 2)
- CCL2 (C-C motif chemokine ligand 2)
- CDH11 (cadherin 11)
- CDHR1 (cadherin related family member 1)
- CDIN1 (CDAN1 interacting nuclease 1)
- CORO1C (coronin 1C)
- CREBRF (CREB3 regulatory factor)
- CTSW (cathepsin W)
- DNAJC13 (DnaJ heat shock protein family (Hsp40) member C13)
- DUOX1 (dual oxidase 1)
- EEF1AKMT2 (EEF1A lysine methyltransferase 2)
- EIF2AK4 (eukaryotic translation initiation factor 2 alpha kinase 4)
- EML3 (EMAP like 3)
- FXYD5 (FXYD domain containing ion transport regulator 5)
- GGPS1 (geranylgeranyl diphosphate synthase 1)
- GNAT2 (G protein subunit alpha transducin 2)
- ITPRID2 (ITPR interacting domain containing 2)
- KLHL20 (kelch like family member 20)
- LOC284632
- MLX (MAX dimerization protein MLX)
- MRPL52 (mitochondrial ribosomal protein L52)
- MUC21 (mucin 21, cell surface associated)
- NCAPG (non-SMC condensin I complex subunit G)
- PELI2 (pellino E3 ubiquitin protein ligase family member 2)
- PRRG2 (proline rich and Gla domain 2)
- PSD4 (pleckstrin and Sec7 domain containing 4)
- SAP30L (SAP30 like)
- SNX1 (sorting nexin 1)
- STK38L (serine/threonine kinase 38 like)
- TFPI (tissue factor pathway inhibitor)
- THTPA (thiamine triphosphatase)
- UBE4A (ubiquitination factor E4A)
- WDR83 (WD repeat domain 83)
